Organism: Xenopus tropicalis
Source: Gene Ontology annotations
Aspect: molecular function
Evidence codes: IBA biological aspect of ancestor; IEA electronic annotation

Genes annotated directly (1):
- hmbs: enables, IEA; IBA

GO term: hydroxymethylbilane synthase activity
Catalysis of the reaction: H2O + 4 porphobilinogen = hydroxymethylbilane + 4 NH4.
Identifier: GO:0004418
Parent terms: is a transferase activity, transferring alkyl or aryl (other than methyl) groups
